Disease: Leber congenital amaurosis 3
Species: Rattus norvegicus
Database: Rat Genome Database disease ontology annotations
Description: A Leber congenital amaurosis that has material basis in mutation in the SPATA7 gene on chromosome 14q31.
Identifier: DOID:0110331
Synonyms: amaurosis congenita of Leber, 3; LCA3; Leber Congenital Amaurosis Type 3; SPATA7-RELATED CONDITION
Parent terms: is a monogenic disease; is a retinitis pigmentosa; is a Leber congenital amaurosis
Evidence codes: ISO sequence orthology; ISS sequence or structural similarity

Genes annotated directly (1):
- Spata7 (spermatogenesis associated 7): ISO from CTD; ISO from OMIM; ISO from ClinVar PMID:16199547; 1 more
